Organism: Bos taurus
Source: Gene Ontology annotations
Aspect: molecular function
Evidence codes: IBA biological aspect of ancestor; IEA electronic annotation

Genes annotated directly (3):
- AMDHD1 (amidohydrolase domain containing 1): enables, IEA
- CAD (carbamoyl-phosphate synthetase 2, aspartate transcarbamylase, and dihydroorotase): enables, IEA
- DPYSL2 (dihydropyrimidinase like 2): enables, IBA

Further genes annotated to more specific terms (8):
- DCLRE1A (DNA cross-link repair 1A)
- MBLAC2 (metallo-beta-lactamase domain containing 2)
- DPEP1 (dipeptidase 1)
- DPEP3 (dipeptidase 3)
- OPLAH (5-oxoprolinase, ATP-hydrolysing)
- URAH (urate (hydroxyiso-) hydrolase)
- DPEP2 (dipeptidase 2)
- DCLRE1B (DNA cross-link repair 1B)

GO term: hydrolase activity, acting on carbon-nitrogen (but not peptide) bonds, in cyclic amides
Catalysis of the hydrolysis of any non-peptide carbon-nitrogen bond in a cyclic amide.
Identifier: GO:0016812
Parent terms: is a hydrolase activity, acting on carbon-nitrogen (but not peptide) bonds
Child terms with annotated genes: dihydroorotase activity (1); beta-lactamase activity (6); 5-oxoprolinase (ATP-hydrolyzing) activity (1); hydroxyisourate hydrolase activity (1); imidazolonepropionase activity (1)
